fucose transmembrane transporter activity
Homo sapiens, Gene Ontology annotations

Enables the transfer of fucose from one side of a membrane to the other. Fucose is 6-deoxygalactose and has two enantiomers, D-fucose and L-fucose.

Identifier: GO:0015150
Parent terms: is a hexose transmembrane transporter activity
Aspect: molecular function
Evidence codes: IEA electronic annotation; ISS sequence or structural similarity

Genes annotated directly (3):
- SLC2A1 (solute carrier family 2 member 1): enables, IEA
- SLC5A1 (solute carrier family 5 member 1): enables, ISS
- SLC5A3 (solute carrier family 5 member 3): enables, ISS
